Relations of Homo sapiens UROS in curated interaction databases, through Pathway Commons

UROS interacts with ATG7 (BioGRID) [PMID 26186194]; BOLA1 (IntAct/BioGRID) [PMID 26186194, 28514442, 33961781]; CCN5 (BioGRID) [PMID 33961781]; COPS5 (IntAct/BioGRID) [PMID 21145461]; CTU1 (BioGRID) [PMID 26186194]; CTU2 (BioGRID) [PMID 26186194]; EED (BioGRID) [PMID 26186194, 33961781]; GCLM (IntAct/BioGRID) [PMID 26186194, 28514442, 33961781]; HNF4A (BIND) [PMID 14988562]; MOCS1 (IntAct/BioGRID) [PMID 26186194, 28514442, 33961781]; PNPLA4 (BioGRID) [PMID 33961781]; TCEAL1 (IntAct/BioGRID) [PMID 26186194, 28514442, 33961781]; TRIM25 (BioGRID) [PMID 26344197, 29117863]; UBQLN4 (IntAct/BioGRID/HPRD) [PMID 16713569].